Organism: Homo sapiens
Source: ENCORI (starBase), predicted sites supported by Argonaute CLIP-seq

Targets (303):
RNF14, CDC5L, ACSL6, LCP1, PBDC1, SEPTIN2, CELF1, NPR3, TMX3, GTF3C4, EEF1E1, PGK1, MANEA, HIPK3, LIFR, NAT10, ATP11C, LMTK2, ZNF791, TNFRSF10B, AXL, MKLN1, PSMD12, ZNF592, CBX3,
DSG2, CUL3, ZSWIM6, THBS1, UNC13B, PGM3, CLEC17A, QKI, UBE2J1, CASP2, SH3PXD2A, ELL2, SRSF5, C1QBP, SHANK2, SHOC2, PAN3, ANLN, ZNF451, RNF182, NFE2L1, ACSL4, AVL9, TMEM167A, PGM2L1,
TRIM2, CNTNAP1, G3BP1, EPB41L5, SOX5, NRCAM, BATF3, TAF11, VMA21, TMCO1, RASSF3, ZNF367, SMC4, RAB14, SAV1, PMEPA1, BRWD3, SLC25A40, TEAD1, ZBTB34, ARL2BP, MRPL42, CD9, GNAQ, ERLIN2,
RBM27, TPD52, BCL2L2, RHOT1, PI15, ZNF223, WDR76, PAFAH1B1, NRAS, PIGM, GRPEL2, RPRD2, AHR, NCAPG2, SERP1, ERC1, HMOX1, MYO6, HECTD4, SLC31A1, RABEP1, DTL, LRATD2, PLEKHA3, TANC2,
MME, NXPE3, AL096711.2, RC3H1, YIPF5, GPAM, PRKAR2B, M6PR, C1QTNF6, PRRC2C, WNK1, SAPCD2, CREB1, SEC14L1, TBC1D2B, TMEM248, TMEM127, TRIM47, TMEM123, ZFP36L1, PHF6, RRM2B, ECHDC1, SSX2IP, SPCS3,
BEND4, SELENOI, SLC26A2, FSAF1, RUNX1, SDHAF2, WASL, SLC16A1, ATP2A2, RDH10, ARFGEF3, PID1, ACP1, TMEM170B, KCNH8, PPP4R3A, ITGAV, ETNK1, ZBTB10, KIAA0408, CCNG1, PAPPA, PDHX, CELF2, RIOK1,
MTHFR, GMFB, ELK3, RNF111, ONECUT2, RSL24D1, NHLRC2, NFIB, RCAN2, PPP6R3, CALM1, MTAP, LRRC58, VKORC1L1, TRAK1, ZNF37A, JMJD1C, ZNF275, FEZ2, OCIAD1, RERE, NUDT16, DTX3L, PDZD8, BPNT2,
GTF2A1, PTPN4, STARD4, PUM2, ADAMTS12, CRIPT, TRAF6, AMD1, TCF4, SCOC, PEX5L, PPP4R3B, LPP, MEF2D, CLCN5, CDK6, IP6K2, CBX1, SNX27, RND3, AEN, SIX1, THBD, CLK4, TJAP1,
INPP5F, CALCRL, MMP16, CCDC43, HOXB3, HSDL1, STAU2, NCOA4, HNRNPC, EFNB2, ASB13, RNF40, SESN2, IL6ST, OCRL, ETV5, PIK3AP1, GOLPH3, SLC39A6, TFRC, PAICS, ZNF217, ZRANB1, CBX4, CREBRF,
SDC4, EPB41, KLF10, ESM1, LPGAT1, EGLN3, FSD1L, ZCCHC10, EIF2AK1, GOLGB1, LCOR, SACS, TERF2IP, MAPK8, NUCKS1, SNN, PRKAR1A, SSR3, TSLIG2, ADAM9, MAP2, PANK3, ZNF652, PRKAB2, RORA,
SNX1, PTDSS1, CHERP, MN1, RRP15, SLC39A10, PROX1, ZMAT3, REG1B, HNRNPR, DKK1, SMAD5, CCDC6, PRKAA2, USP8, RSPRY1, H3-3B, NFKBIZ, ATG14, ATL3, DDHD2, ZNF516, ARHGAP5, HIPK2, AFF4,
YPEL5, WAPL, TTLL7, CACYBP, SLC25A33, PDLIM5, ITSN1, LAMC1, RHOA, RHOBTB3, WDFY3, SOCS6, YAP1, DDX21, PCDHGC3, CD44, MMP1, CCNL1, ZNF587, CALD1, MBNL3, HDIP1, MMUT, ADD3, CAB39,
TIMM10B, CYP51A1, NAB1

microRNA: hsa-miR-518e-5p
